Relations of Homo sapiens LAMA4 in curated interaction databases, through Pathway Commons

LAMA4 interacts with APC (IntAct/BioGRID) [PMID 20936779]; APEX1 (BIND) [PMID 15674341]; APP (IntAct) [PMID 32814053]; ATF2 (BIND) [PMID 15546613]; ATF7IP (BIND/IntAct/HPRD) [PMID 15231748]; ATXN3 (BioGRID) [PMID 30455355]; BCAM (IntAct/BioGRID) [PMID 28514442, 33961781]; BRD7 (IntAct/BioGRID/HPRD) [PMID 16169070]; CCL3 (BioGRID) [PMID 33961781]; CLEC14A (BioGRID) [PMID 23979707]; COPS6 (IntAct/BioGRID/HPRD) [PMID 16169070]; CTNNB1 (BIND) [PMID 15735679]; CUL3 (BioGRID) [PMID 35563538]; DDX5 (BIND) [PMID 15660129]; E2F1 (BIND) [PMID 11799066, 11799067]; E2F4 (BIND) [PMID 11799066, 11799067, 15525513, 15782160]; EEF1A1 (IntAct/BioGRID/HPRD) [PMID 16169070]; EP300 (BIND) [PMID 11314031]; FBXO2 (BioGRID) [PMID 33961781]; FHL1 (IntAct/BioGRID) [PMID 23414517]; GAPDH (IntAct/BioGRID/HPRD) [PMID 16169070]; H4C1 (BIND) [PMID 15688035]; H4C11 (BIND) [PMID 15688035]; H4C12 (BIND) [PMID 15688035]; H4C13 (BIND) [PMID 15688035].
LAMA4 interacts with H4C14 (BIND) [PMID 15688035]; H4C15 (BIND) [PMID 15688035]; H4C16 (BIND) [PMID 15688035]; H4C2 (BIND) [PMID 15688035]; H4C3 (BIND) [PMID 15688035]; H4C4 (BIND) [PMID 15688035]; H4C5 (BIND) [PMID 15688035]; H4C6 (BIND) [PMID 15688035]; H4C8 (BIND) [PMID 15688035]; H4C9 (BIND) [PMID 15688035]; HADHA (BioGRID) [PMID 33961781]; HDAC1 (BIND) [PMID 15674334]; IRF9 (HPRD) [PMID 16169070]; ITGA3 (HPRD) [PMID 12445830]; ITGA5 (HPRD) [PMID 12445830]; ITGB1 (HPRD) [PMID 12445830]; ITGB3 (HPRD) [PMID 12445830]; JUN (BIND) [PMID 15546613]; KDM5A (BIND) [PMID 15949438]; LGALS1 (BioGRID) [PMID 33961781]; LGALS3 (IntAct/BioGRID) [PMID 26186194, 28514442, 33961781]; LGALS7 (BioGRID) [PMID 33961781]; LGALS7B (BioGRID) [PMID 33961781]; LGALS8 (IntAct/BioGRID) [PMID 26186194, 28514442, 33961781]; LGALS9 (IntAct/BioGRID) [PMID 26186194, 28514442, 33961781].
LAMA4 interacts with LRIF1 (BioGRID/HPRD) [PMID 16169070]; MANEA (BioGRID) [PMID 33961781]; MCAM (IntAct/BioGRID) [PMID 26186194, 28514442, 33961781]; MED1 (BIND) [PMID 15989967]; MED21 (BIND) [PMID 15989967]; MED31 (IntAct/BioGRID/HPRD) [PMID 16169070]; MITF (BIND) [PMID 15716956]; MYC (BIND) [PMID 15856024]; NID2 (BioGRID) [PMID 33961781]; PAX3 (BIND) [PMID 15688035]; PILRA (IntAct/BioGRID) [PMID 26186194, 28514442, 33961781]; POLR2A (BIND) [PMID 15899964]; POLRMT (BIND) [PMID 16079853]; PTN (IntAct/BioGRID/HPRD) [PMID 16169070]; PYHIN1 (BioGRID) [PMID 28077445]; RB1 (BIND) [PMID 15716956, 15949438]; RBL2 (BIND) [PMID 15525513, 15949438]; RHOBTB1 (BIND) [PMID 15949438]; RIF1 (IntAct) [PMID 16169070]; RTN4 (BioGRID) [PMID 21988832]; RTP2 (IntAct/BioGRID) [PMID 32296183]; SLIRP (BioGRID) [PMID 31536960]; SMARCA4 (BIND) [PMID 15780937]; SP1 (BIND) [PMID 11314031, 15674334]; SP3 (BIND) [PMID 11314031].
LAMA4 interacts with SUMO2 (IntAct) [PMID 16169070]; TAF1 (BIND) [PMID 15899964]; TAF4B (BIND) [PMID 15601843]; TGOLN2 (BioGRID) [PMID 35696571]; TNIP1 (IntAct/BioGRID) [PMID 30561431]; TNIP2 (IntAct/BioGRID) [PMID 30561431]; TP53 (BIND/IntAct/BioGRID/HPRD) [PMID 15660129, 15674334, 15856012, 15989967, 16009130, 16169070 and 1 more]; TP63 (BIND) [PMID 15856012]; TP73 (BIND) [PMID 15856012, 15893728]; TUBB2A (IntAct/BioGRID) [PMID 16169070]; UBR1 (IntAct/BioGRID/HPRD) [PMID 16169070]; UNC119 (IntAct/BioGRID/HPRD) [PMID 16169070]; ZBTB17 (BIND) [PMID 15856024, 16142238]; ZHX1 (IntAct/BioGRID) [PMID 16169070].
LAMA4 is in a complex with ITGAV (CORUM) [PMID 16824487]; ITGB3 (CORUM) [PMID 16824487]; LAMB1 (IntAct) [PMID 14681455, 17453709]; LAMB2 (IntAct) [PMID 14681455, 17453709]; LAMC1 (IntAct) [PMID 14681455, 17453709]; LAMC3 (IntAct) [PMID 14681455, 17453709].